Organism: Homo sapiens
Source: Harmonizome dataset GO Molecular Function Annotations 2015
Set type: molecular function

Genes (10):
ANAPC11 PPIL2 PRPF19 RBX1 STUB1 UBE2K UBE4A UBE4B UBOX5 UBR5

Set: ubiquitin-ubiquitin ligase activity
Isoenergetic transfer of ubiquitin from one protein to an existing ubiquitin chain via the reaction X-ubiquitin + Y-ubiquitin -> Y-ubiquitin-ubiquitin + X, where both the X-ubiquitin and Y-ubiquitin-ubiquitin linkages are thioester bonds between the C-terminal glycine of ubiquitin and a sulfhydryl side group of a cysteine residue. (Gene Ontology, GO_0034450)
Link: http://amigo.geneontology.org/amigo/term/GO:0034450
